microRNA set: C3orf33
Species: Homo sapiens
Database: miEAA, miRTarBase mature

microRNAs (24):
hsa-miR-1827, hsa-miR-3664-3p, hsa-miR-3929, hsa-miR-4263, hsa-miR-4433a-3p, hsa-miR-4478, hsa-miR-4649-3p, hsa-miR-4695-5p, hsa-miR-4722-5p, hsa-miR-4768-3p, hsa-miR-4789-3p, hsa-miR-4799-5p, hsa-miR-4803, hsa-miR-485-5p, hsa-miR-510-5p, hsa-miR-512-5p, hsa-miR-576-5p, hsa-miR-627-3p, hsa-miR-665, hsa-miR-6808-5p, hsa-miR-6884-5p, hsa-miR-6893-5p, hsa-miR-7160-5p, hsa-miR-940
